# AR-C141990

Organism: Homo sapiens
Source: Probes & Drugs

Targets (4):
- CYP2C9 (cytochrome P450 family 2 subfamily C member 9): biochemical pActivity 4.8
- CYP3A4 (cytochrome P450 family 3 subfamily A member 4): biochemical pActivity 4.8
- SLC16A1 (solute carrier family 16 member 1): inhibitor; biochemical pActivity 8.32; cellular pActivity 8.48
- SLC16A7 (solute carrier family 16 member 7): biochemical pActivity 6.6
